ACTR10 (Homo sapiens): relations recorded in MSigDB transcription factor motif sets

ACTR10 has its expression controlled by ATP12A; CDC5L; PITX2; VSX1.